A-427
Homo sapiens, Enrichr library DepMap WG CRISPR Screens Broad CellLines 2019

Set type: genes whose CRISPR knockout reduces the fitness of a cancer cell line
Resource: https://depmap.org/

Genes (310):
AAAS, ABT1, ADGRD1, AHNAK, ALDH1L1, ALG12, ALX3, AMBRA1, ARF1, ARHGAP11B, ARMC6, ASB6, ASF1B, ASPM, ATP1B3, ATP2B1, ATP5F1A, ATP5MG, ATP5PB, ATP5PO, ATP6V0D1, AVEN, B4GALNT2, BATF2, BCDIN3D,
BICD1, C12orf56, CA7, CABP4, CBLN1, CCDC180, CCNT1, CD1D, CDC42SE1, CDCA3, CDH5, CDK4, CEP55, CEPT1, CERCAM, CHKA, CHP1, CHST4, CHTF18, CHTOP, CLDN5, CLK2, CLUH, COQ7, COX10,
COX4I1, COX6B1, CRAT, CSTA, CTDNEP1, CTNNB1, CTSF, CYFIP1, CYP1A2, CYP27B1, DDX17, DERL2, DHX30, DIS3L, DISP2, DMRTA2, DNAJA1, DNAJB11, DNAJC13, DPF2, DPH1, DPPA2, DUOXA2, DVL3, EFHC1,
ELOVL1, EMC2, EMC6, ENSA, EP300, EPB42, EXT1, F11R, FCGR1BP, FDFT1, FGFR1, FMO1, FOSL1, FOXL2, FOXN4, GABPB1, GADD45GIP1, GATAD2A, GGT1, GLI1, GNB4, GOLGA6B, GOLGA6L10, GOLGA8M, GOLGA8N,
GPATCH1, GPHRA, GPI, GPR61, GTF2H2, H2AC14, H2AC18, H2BC18, H2BC3, H3C11, HEATR3, HNRNPA1L2, HNRNPF, HNRNPUL2, IFNLR1, IFT57, INO80B, ISCA1, ITGA7, JUNB, KCNJ4, KCNK4, KCTD10, KIF20A, KMT2B,
KRAS, KRT17, LAMC3, LAMTOR1, LARP4, LCMT1, LENG1, LEO1, LIG1, LRP5, LTB4R2, MALSU1, MARCHF5, MBNL1, MCAT, MDM2, MGA, MGAT1, MIGA2, MINDY1, MINDY2, MMP11, MMP17, MOK, MOSMO,
MRM3, MRPL1, MRPL22, MRPL23, MRPL24, MRPL30, MRPL37, MRPL46, MRPL48, MRPL58, MRPS18C, MRPS2, MRPS28, MTERF3, MTERF4, MTG1, MYG1, NAGLU, NANOG, NBPF15, NCOA4, NDUFA10, NDUFAF1, NDUFB3, NDUFB7,
NDUFB9, NDUFC2, NDUFS1, NDUFS7, NDUFS8, NGDN, NGRN, NME6, NOA1, NPAS4, NPIPA5, NPIPB5, NPM3, NSUN4, NTF3, NUP188, NUP50, NUP58, OBP2A, OPA1, OR5K3, OR7G2, OS9, OSBP, OVGP1,
PARN, PCED1B, PCNP, PDE12, PDSS1, PET100, PGM5, PI4KB, PIAS3, PIEZO1, PIGB, PITPNB, PLA2G4D, POLE3, POLE4, POLG, POLQ, POLR1G, PPP1R3E, PPP2R5B, PRODH, PRODH2, PSRC1, PTCH2, PTDSS1,
RASL12, RBM5, RHOA, RNASEH2A, RNF115, RPL13A, RPRD2, RPS26, RPUSD3, RPUSD4, SC5D, SCAF4, SCNM1, SDF2L1, SEMA3F, SERF2, SH2D3C, SIRPA, SLC12A8, SLC1A5, SLC25A1, SLC25A25, SLC25A28, SLC4A5, SMAD6,
SMAGP, SMARCD1, SMG8, SMUG1, SNAP29, SNRPA, SOX10, SP9, SPATA31A7, SPNS1, SPRING1, SQLE, ST13, STAMBP, STK40, STX1B, SUDS3, TADA1, TAF12, TAF1A, TAMALIN, TBP, TEKT2, TESK1, TIPRL,
TM2D1, TMEM240, TMOD4, TMT1A, TMT1B, TOMM70, TREML2, TRIM37, TRIT1, TRMT10C, TRUB2, TTC14, TTC22, TTF1, TUBA1A, TUFM, UBE2J2, UCHL5, UCN, UMPS, UQCR10, USP33, VPS16, VPS39, VPS45,
VPS72, WDR62, WHAMM, XYLT2, YAP1, ZBTB7A, ZC3H10, ZC3H11A, ZC3H4, ZNF133
